oligopeptide transport
Aspergillus nidulans FGSC A4, Gene Ontology annotations

The directed movement of oligopeptides into, out of or within a cell, or between cells, by means of some agent such as a transporter or pore. Oligopeptides are molecules that contain a small number (2 to 20) of amino-acid residues connected by peptide linkages.

Identifier: GO:0006857
Parent terms: is a peptide transport; is a nitrogen compound transport
Child terms with annotated genes: oligopeptide transmembrane transport (11); dipeptide transport (4); tripeptide transport (2)
Aspect: biological process
Evidence codes: IEA electronic annotation

Genes annotated directly (2):
- ANIA_01073 (putative MFS peptide transporter): involved in, IEA
- ANIA_08903 (putative MFS peptide transporter): involved in, IEA

Further genes annotated to more specific terms (9):
- ANIA_00700 (OPT family oligopeptide transporter)
- ANIA_03408 (peptide MFS transporter)
- ANIA_06452 (OPT family oligopeptide transporter)
- ANIA_07702 (OPT family oligopeptide transporter)
- ANIA_08374 (OPT family oligopeptide transporter)
- ANIA_08915 (putative MFS peptide transporter)
- hmt1 (protein HMT1)
- optB (small oligopeptide transporter, OPT family)
- optF (small oligopeptide transporter, OPT family)
